Thrombosis
Homo sapiens, Harmonizome dataset CTD Gene-Disease Associations

formation within a tissue or the vascular lumen of a thrombus, an aggregation of coagulated blood containing platelets, fibrin, and entrapped cellular elements (Mammalian Phenotype Ontology, MP_0005048)

Link: http://ctdbase.org/detail.go?type=disease&acc=MESH:D013927
Set type: disease
Association: gene-disease associations by manual literature curation
Measurement: association by literature curation

Genes (2130):
VWF, PROS1, CYP3A5, FGA, THBD, P2RY12, PF4, TNF, PLAU, PLAT, F10, GP1BA, HMOX1, TYRO3, EPO, FUT4, CYP2C19, SERPINC1, BCRP3, PTGS2, F2, F9, CRP, PTGER3, PDE3A,
SERPINE1, HGF, MERTK, CD2, FLT3, P2RY1, AGT, GAS6, FCGR2A, PODXL, GUCY1A1, F3, F5, BDKRB2, PROC, SELP, IL6, CASP3, IL1B, CCL2, RELA, CAT, MAPK3, NFKBIA, VEGFA,
BCL2, ICAM1, CXCL8, VCAM1, NOS2, MAPK1, TGFB1, BAX, FAS, SOD2, EDN1, NFKB1, MMP9, TP53, CDKN1B, NOS3, JUN, AKT1, CASP8, CDKN1A, MPO, FASLG, MAPK8, BCL2L1, MMP2,
FOS, ABCB1, IFNG, MAPK14, PARP1, STAT3, CCND1, IL10, DDIT3, CCN2, MYC, CYP3A4, IGF1, COL1A1, NPPB, IL2, PPARG, CYCS, CASP9, SPP1, TIMP1, CYP2C9, RB1, ABCC1, CCL5,
IL4, PCNA, ATF3, BIRC3, CXCL10, PDGFB, BID, ABCC2, SOD1, NFE2L2, BIRC5, THBS1, EGFR, CYP1A2, NR3C1, ALB, GSK3B, PPARD, HIF1A, CAV1, PPARA, FGF2, CASP7, MMP1, BIRC2,
EGR1, HSPA5, LHB, IL1A, ACTA2, MMP3, TNFRSF10B, DUSP1, APP, CDK2, E2F1, ABCB11, CFLAR, CLU, EDNRA, LDLR, MCL1, EIF4EBP1, SGK1, IL12B, CTNNB1, TNFSF10, GSTP1, IGFBP3, PTGS1,
GPX1, CEBPB, GADD45A, FOXO1, XIAP, NQO1, FSHB, AIFM1, F7, MKI67, BNIP3, PRKCD, CASP6, CD40LG, FN1, NCF1, CCNB1, REN, F2R, ITGB3, ERBB2, RAC1, SCD, C3, CCL3,
CCNA2, IRS1, CD44, S100A9, ACE, FOSL1, COL3A1, EDNRB, HSP90AA1, MAP2K1, CSF2, NR1I2, AREG, H2AX, PTEN, TLR4, BDNF, CYP1A1, CCNE1, CYBA, VIM, CREB1, CHUK, MAPK9, HRAS,
TFRC, SREBF1, SERPINB2, RRM2, SPARC, MDM2, CXCL1, NGF, LEP, FASN, CDH1, SOCS3, GDF15, DKK1, ABCC4, BAD, NUPR1, S100A8, APOE, WNT5A, TNFRSF11B, GPX2, IL12A, NPPA, PTK2,
NCF2, CDK1, EGF, CYBB, CHEK1, ATF4, LMCD1, PMAIP1, HMGCR, BMP7, TNFRSF1A, PPARGC1A, TIMP2, TNC, SQSTM1, CXCL2, SLC2A1, DES, PPP1R15A, HSPA8, INSIG1, CP, HERPUD1, PECAM1, BAK1,
GSR, APOA1, SPON1, ABCC3, ATP2A2, CD68, INS, NOX4, GCLC, STMN1, RHOA, BBC3, VCAN, ADM, CSF1, HMGB1, CYP19A1, FKBP5, STAR, IGF1R, ANGPTL4, CCN1, PRC1, FOXO3, CYP2C8,
CCND3, SLC22A5, COL1A2, TJP1, HSPB1, UGT1A1, CXCL12, SLC2A4, HSPB8, BRCA1, CD86, POSTN, TOP2A, STAT6, FADS1, TSC22D3, CALR, TGFBR2, CDC6, PLA2G2A, KLF5, STC2, BCL3, PLA2G4A, IKBKB,
SRGN, MUC1, XBP1, CCND2, TIMP3, ADRB2, LCN2, GCLM, BTG2, HMGCS1, MGMT, GSTM3, COL4A1, KNG1, ALDH1A1, ADIPOQ, DNAJB1, ABCG2, CTSL, IER3, AKR1C3, PTGES, LPL, AVP, NR2F1,
CD36, FBN1, UNG, CCNG2, PDGFA, IL18, CASP1, G6PD, HSPA1B, TGFB2, HSF1, CYP17A1, DIABLO, POMC, MAOA, NCOA3, STAT1, SELE, CYP2E1, HDAC1, XDH, ANGPT1, HSD11B1, CEBPA, GSTA2,
MT1A, SMAD7, MMP13, G0S2, TNFAIP3, ATF2, SPHK1, UBE2C, MSMO1, TFPI, SP1, IGFBP4, GJB2, ID2, SKP2, GPNMB, CDC25A, PRKCA, SRC, BCAT1, SCARB1, APOB, TERT, ATF5, RAMP2,
PDPK1, INHBA, CDK4, SLC2A3, BCL2L11, TAC1, HSPA1A, TK1, ID1, ESR1, RPS6KB1, POR, MYH6, MAP2K6, SRXN1, ABCB4, BMP4, JUNB, ANXA1, FDFT1, AKAP12, PON1, IL1R1, ANGPT2, PIK3CA,
PPP3CA, FADD, ANKRD1, IL1RN, IGFBP5, GFAP, SLC29A1, ELF3, TNFRSF10A, PRL, GHR, ATP1A1, TLR3, MAD2L1, COL18A1, NR1I3, HBEGF, SESN1, S100A4, CRYAB, NFKB2, SLC1A3, TXNRD1, TFDP1, CXCR4,
HSPD1, KDR, TUBB3, KLF4, GAD1, GSN, DFFA, RGS2, TNFSF11, CD40, MTOR, ABCA1, ABCD3, GSTM1, RAD51, CTSB, ODC1, TFAP2A, COL7A1, CYP1B1, ITPR1, HSD11B2, SMAD3, GSTM2, ANXA2,
NRP1, CPT1A, ID3, ADRB1, MME, AKT2, ITGA2, AURKA, EIF2AK3, SLC22A7, ABCC5, ERBB3, MAP1LC3B, ALAS2, RFC3, DUSP5, PLG, DDIT4, DCT, CDCA7, FABP4, TGM2, MAPK10, SMAD4, TBX21,
MAP2K2, PGR, TAGLN, TRIM2, PCDH7, GRN, SERPINH1, IL5, VASP, CEACAM1, CDC42, CCNB2, TP53I3, SOD3, BMP2, FGFR2, MGST1, UCHL1, PSAT1, F8, HPSE, HSD17B4, HSPA4L, ALCAM, GJA1,
NPY, EPOR, SLC22A2, NR0B2, MYH7, POU5F1, SDC1, TYMS, PRNP, CYP2B6, VDR, CSRP3, NOS1, MCM7, ACTA1, FGG, NR4A1, EPHX1, HNRNPAB, CXCL5, LBP, RAF1, TGFB3, PTGIS, CASP2,
TYMP, KPNA2, ENC1, GRB10, ACKR3, PLK4, EIF5, CYP24A1, AKR1C2, PLAUR, FGB, ENPP2, SLC1A2, PRKCE, PLIN2, PRKCB, CCR5, ITGB1, GSTA3, GSTT1, CALB1, PDIA4, NPR1, MGP, PRKCZ,
MTR, CITED2, DNAJB9, TF, NFE2L1, NFATC3, CDT1, LMNA, HPGD, FNBP1, UCP2, PSAP, ACACA, CAPN2, EIF4G3, GADD45B, TLR2, CDH2, IL23A, SLC25A4, TMPO, SLC7A11, PHLDA1, INSR, ACSL1,
NOL3, IDI1, MBP, RHOB, NPHS2, AKR1C1, PPP1R1B, MMP14, BGLAP, TNNI3, RUNX1, FLT1, IGF2, TXNIP, MYBL2, AHR, CALM1, NFIL3, SAT1, XRCC5, ACACB, EIF1, NUSAP1, SLC22A6, TPM1,
EPHA4, LIG1, MMP12, ERN1, PMP22, INHA, COL4A2, SQLE, CX3CL1, CDKN2C, DNAJB4, NR3C2, CYP51A1, MOK, OSBPL10, FHL2, GADD45G, KLF6, FST, NDRG1, PALLD, ITGAV, KCNH2, MT2A, SNCA,
SIRT1, MAP7, PIK3R1, LGALS3, TJP3, RPS6, DHCR24, PHYH, CCL20, RAMP1, IRF9, CDKN3, ANXA3, TAP1, RACGAP1, CAPN1, NPHS1, WT1, TRIB3, ARG1, HSPH1, AGER, RYR2, AOX1, IFITM1,
SORT1, E2F2, FADS2, LDHA, RUNX2, CKB, CFD, FGF7, GATA4, GBP2, IGFBP7, PPL, BACH1, PENK, LIF, BECN1, HMGB2, ELOVL6, GPT, ATM, GLRX, CD74, IL2RA, MAP1B, MYB,
CD14, TNFRSF1B, FKBP1B, FPR1, OAS1, CDKN2A, MYL9, PDGFRA, KRT18, NR1H3, GAL, SERPINA3, FBLN1, SRM, CD151, CFTR, TGFA, ANXA5, MCM2, NAMPT, MAP1A, BCL6, ASS1, DUSP6, ROCK1,
ACTG2, CCNG1, DTYMK, EIF2S1, SLC22A1, SOX9, CCL11, HSPE1, GOT1, TXN, ASNS, PDCD5, TRIB2, PCOLCE, CYC1, BDKRB1, EIF4E, DNMT1, AURKB, PTTG1, CKS1B, ACADL, S100P, C1QA, ITGAL,
KRT8, LRRFIP1, NRG1, FGFR1, ABL1, FOSL2, GAMT, BMAL1, ALAS1, CCNE2, TFPI2, CASP4, ACVR1B, GART, HAVCR1, HDAC4, DLC1, HMGCS2, AQP3, SLC22A8, KRT17, ZFP36L1, CKS2, IRS2, LDHB,
KIT, CTH, LGALS8, TMT1A, CHEK2, RELN, NR2F2, MAP2K3, TGFBR1, EEF1A1, PHGDH, PKLR, AGTR1, HADH, RFTN1, PPP1R12A, TGFB1I1, DHFR, HSP90B1, BUB1, ECH1, MARCKS, MCM4, SLC3A2, S100A11,
TRPV1, COL6A3, SOCS1, GSK3A, MAP4K4, ERBB4, PDCD4, CD38, SLC22A3, LTF, MT3, LOX, PKP4, PHLDA3, PHLDA2, MAP3K8, KLHL24, RRAD, CNR1, NFKBIE, BASP1, NPY1R, ETFB, DBP, AGTR2,
PCK1, ACHE, JUND, CES2, NMI, MMP16, DNAJA1, PIM1, GPC1, FHL1, MGLL, TH, CALCA, PDGFRB, CISH, CDO1, SDC2, GLDC, APLN, REV3L, SMTN, COL15A1, DRAM1, VLDLR, KIF20A,
WNT4, FEN1, VCL, C1QB, MAPT, NBN, HNRNPH1, RGS16, PTX3, LRIG1, IGFBP2, SLCO2A1, PRKACB, TP53INP1, SORL1, MTHFD2, RND3, IL6R, NT5E, GLUL, UGT1A6, EPAS1, SLC31A2, NFATC4, PER1,
SPON2, SMAD2, CD80, PDE4B, DHRS3, IGFBP6, ISG15, CDC20, CREM, MAP3K20, TMSB4X, TPD52, SLBP, RAI14, RARA, LTA, SELL, GAPDH, APEX1, CYP11A1, RPS6KA1, KIF20B, ASPH, HSPA4, RGS4,
FCGR2B, RGS10, DEK, IFI6, UCK2, MAPK7, TRIM38, NEDD9, HMMR, IFIT1, XRCC3, MELK, B2M, CYP7A1, FTH1, PSEN1, F12, OGN, NEXN, MBNL1, MYOF, MTUS1, CD59, TCF19, STIP1,
RELB, UGCG, KIF2C, DPYD, MCM6, GH1, SLCO4C1, GTSE1, SORBS2, TMEM158, NUDT4, XAF1, PAK2, S100A10, NME1, TIPARP, NTS, A2M, NR5A1, HSD17B3, TRADD, GUCY1B1, DEPP1, LUM, NINJ1,
IRAK1, ISG20, IL7, CD83, MAP3K1, IL13, CBR1, NFKBIB, IFNB1, MMP7, SFRP2, TBXA2R, NOX1, CLIC4, HSD17B2, ITGB2, OXT, MARCKSL1, NRTN, PSRC1, MX1, SLC16A1, CD55, ATF6, SH3YL1,
ECHDC3, EFNB3, CASP12, GPX3, PTGER2, ABCG1, CD274, CD52, CSE1L, ALOX5, EBP, ADAM17, MAPKAPK2, GEM, CSNK2A1, ADD3, TCF3, AZGP1, RHOQ, ARHGEF7, FANCL, BUB3, LIMS1, IL17A, GATA3,
NR1H4, DUSP10, TEK, IL3, ALPL, COMT, SESN2, MYLK, NBL1, ADCY7, GAB1, RORC, ABHD2, HPCAL1, CD47, ID4, PPP2CA, PRDX2, RBP1, P4HB, JAG1, GTPBP4, GRIN3B, CCL7, HBP1,
SLC1A4, MIR21, FANCG, EMP2, CLIC1, TCF7L2, RANBP1, PDK1, SCNN1A, BAG3, COL6A1, PNPLA2, CREBBP, HSPB3, RUVBL2, SIVA1, CD2AP, SDS, IFI44, DICER1, TGFBR3, CD4, GPSM2, MAP3K5, BRCA2,
DPP4, ATP7A, RPL6, ECHS1, FGF9, RASD1, LIFR, RBL1, IGFBP1, FANCI, PPIB, COL2A1, DDIT4L, PTPRK, RCAN1, BUB1B, KLK6, PPP5C, CHTF18, SEPTIN4, GASK1B, RRAGD, AR, KCND3, CENPA,
TPI1, SYNE1, CRIP2, DBF4, UQCRC1, CDK7, MASP1, ACTB, FGF1, MAFF, IL15, REL, LMO4, ANK3, PLK1, CDA, ACSL6, EGR3, DUT, EZH2, LAMC2, LPIN1, CDC25B, MAOB, PKM,
CA2, ACTN1, STAT5B, RFC5, SERINC3, DDB2, AGR2, BCAR3, RGS17, RASSF1, DNAJC3, MLLT3, LTBP2, ITGB7, ZEB1, HELLS, TGIF1, MRAS, KLK1, RPS27L, PKNOX2, FAM171A1, EPHX2, HNF4A, INSL3,
SH3GLB1, CCAR1, NCF4, SCG2, SRI, VASN, ITGA5, SLC27A2, BRAF, IRF7, BTG1, STS, HES1, SHMT1, COL12A1, PDLIM1, CHORDC1, SLC25A10, CCR2, STAT2, NRIP1, STAT5A, NREP, FOLR1, E2F8,
NRF1, CYP2D6, ORM1, SELENOP, FLRT2, LHX2, AQP2, PPFIBP1, GRB7, ZMYND8, PXN, FANCD2, LAMC1, BLM, BGN, PIR, RBP4, KIF23, MAF, CLCN4, NAT1, FABP1, OCLN, DBI, SNAI1,
FKBP4, PDK2, AMIGO2, PIK3C2A, PELO, COL5A3, UROD, GNAT1, E2F5, PTGR1, IFRD1, ARG2, LSS, PSMB2, TPD52L1, ROCK2, RRM2B, SLC27A1, LGALS1, CAMK4, RAB31, LAMA5, TFAP4, IL15RA, CTSS,
CBR3, NEFM, TCF4, LITAF, RPA3, MPZ, RHOBTB3, ADAMTS8, CD81, DCBLD2, CD24, ITGB6, OLFML3, CALD1, CSRP2, ESPL1, GREB1, GPAM, CPT2, ACADM, GGT1, ITGAM, CSF3, GSTA4, NOTCH1,
ZFP36, HSP90AB1, ANXA4, ABCC6, CTSH, OGT, PLSCR1, AK2, EFEMP1, MITF, TUBA4A, ADAM19, PITPNC1, ARL4C, CAP2, PPP1R2, PPP1R1A, COLEC12, OSBPL1A, TRIM63, USP1, IGSF10, CDKN1C, SYBU, SRPX2,
DNMBP, LDB2, LMNB1, SLC19A1, PFKFB3, BTG3, LGALS3BP, TST, RBM3, CXCL11, EMP1, RAD50, PCK2, SLC1A1, ITGA2B, FANCC, PPP1R14A, CALCRL, TAX1BP3, DNAJB11, MLLT11, FAM107A, FRMD4A, C1QC, TPP2,
PRLR, PDXK, TOB1, UCP1, PLAC8, SNCG, AVPI1, FOSB, NR4A2, INA, MACF1, SERP1, TUBA1A, TAT, PCSK9, CKAP2, BARD1, PDZK1, TMEM97, CPS1, OAT, PTHLH, ACAA2, DNMT3B, ITGB5,
PAWR, SNAI2, WIPI1, MYH10, ANGPTL2, MYL1, ARHGEF3, PIGR, ARAF, GSTA1, NR4A3, SLC20A1, ICMT, ECE2, ARHGAP45, PSPC1, ANGPTL6, EYA2, NOL8, RBM17, RPS6KA3, FABP2, APCS, IL33R, TGFBI,
KCTD12, WDHD1, B4GALT1, FZD5, TANK, RARRES2, MAP1LC3A, SLC12A3, COL26A1, PDK4, EGR2, LPAR1, PLTP, CAMK2B, GSTT2, FMO5, TTR, LIN7B, RASGRP2, RIPOR2, PRMT7, AKAP8, HLA-DRA, AKR1B1, SIGMAR1,
INHBE, TFF1, KCNA5, FUBP1, TSLP, ACADVL, GPER1, TGM1, TNFSF9, CD69, SFTPB, SLC26A2, GSTO1, FGFR3, GJB1, KLF10, MCM3, MAP2K4, PLK3, MVP, EHMT2, SERPINI1, CAMK2A, BSCL2, NOP56,
PPM1A, TSPAN8, VDAC1, ETFDH, NODAL, NME6, AXL, AKR1B10, RND1, DBH, SLC25A20, NID2, MAP4, EFHD1, DKK3, NOG, KCNK1, SLC22A9, DPYSL3, RPS6KA2, SDCBP, IRF6, BLNK, RCAN2, ALDH3A1,
DCN, SLC7A5, COL11A1, SERPINE2, S1PR1, HSPA9, HCLS1, NUS1, LHFPL2, CSTF2, PLD1, FABP3, MCM5, APOD, AK4, ERP29, PFN2, FRZB, FXYD5, IL17RB, KRT19, CDCA8, ADRA1B, TNFAIP6, MIR132,
CTTN, TNS3, DDR1, ARF1, MFAP4, IMPA2, HRG, RNF144B, CHRNA4, PHB1, SLC11A2, NFIB, RASGRP1, GARS1, BIN1, AK3, CRK, CA12, FSCN1, SFXN1, DNM1L, GDF10, ADIPOR2, CTSD, CYP2A6,
DGAT1, THRSP, EPRS1, ACIN1, PJA2, SEMA6D, ATP9A, HNF1B, JADE1, UPP1, FGF21, CYP3A7, ECI1, TTK, COL6A2, RAP1A, NLRP3, CBL, HBA1, ACSS2, TSC1, ARPC1B, KDELR3, CLDN7, HSPB6,
PSMC3IP, ST3GAL1, ST3GAL5, BHLHE41, ENTPD3, PRKAR1B, ATG2B, PCBP3, ARNT, OLR1, ETS2, MKNK2, PLLP, CH25H, CTF1, OGA, MAP3K7, CAMK1D, FBLN5, SLC15A1, SUV39H1, ALOX12, SPSB1, PTPRA, CLDN5,
SLCO4A1, COPE, POU2F1, SLC25A5, ALDH2, WAS, DEPTOR, HSD3B2, DUSP4, GRK5, H2BC21, NAB2, MBNL2, SLC25A1, CYP4B1, CKM, UBE2J1, SERPINA5, WFDC1, IPO4, LIMK2, AGTPBP1, PTP4A3, ECI2, FMOD,
PHF11, PHF7, PLA2G10, TMEM144, APOC3, NES, KEAP1, CLDN4, PROM1, NID1, CAV2, PGM1, KAT2B, TOP2B, ETV5, DBN1, KIF22, NFKBIZ, SPTBN1, ALOX5AP, CYP4A11, IGSF1, TRIM22, GPRC5C, WSB2,
MKLN1, TMOD1, AZIN1, CHI3L1, ARL6IP5, ITGA6, KLF2, DMD, SFPQ, PRDX6, DHCR7, SLC10A1, LMOD1, SUGP2, SEMA4B, ART5, ECEL1, PPM1D, PGRMC1, RGS3, CHAT, MYCN, GPAT3, RAC2, ADA,
ILK, UGT2B17, GABRG2, IFI35, NDUFA13, DNAJB5, PBX2, PEMT, CIDEB, TOX3, KDM4B, AP1G1, SPRY1, ACOX1, ERRFI1, MSH6, THRA, PSMD12, ISYNA1, CDH13, BDH1, CD8A, SFTPC, CNN1, TES,
PRKDC, UBC, CHAC1, SPRED1, ITM2B, ZFPM1, BCL6B, LMNB2, CTNND2, MFN2, CRIM1, PTPRR, SEMA3B, CCL4, DST, PRKACA, LOXL2, GFRA1, ENPP1, LY6E, SKA2, DUOX1, MTURN, SEMA3F, FKBPL,
EPCAM, TUBB, EREG, DGAT2, TJAP1, EIF2A, GRIN2B, TSC22D1, TNFRSF12A, USP18, EDN3, AS3MT, ZFP36L2, SSTR2, UMPS, IVNS1ABP, FBXO32, WEE1, ADCY9, PKIA, KIF3A, PCYT1A, MAP3K4, SLC3A1, FOXC1,
CFB, PPIF, DYNLL1, H3-3B, DNAJB6, KIF15, IER5, IFIT2, ZBTB16, ITGBL1, PDIA3, RHOT2, FLNB, RAN, BNIP3L, ARC, MATN2, CPM, MFN1, TAX1BP1, TDRD7, PDLIM3, ENAH, CNTN1, KIFC1,
ADRA1D, PA2G4, ADAMTS1, TOP1, ALAD, APOC1, TRAF2, P4HA1, MT1X, VEGFC, PDIA6, ADRB3, SEC31A, MCCC2, CHRNE, FGD4, TIMM17A, SULT2A1, SHBG, CHRNB2, MUCL1, CCDC186, IGSF3, MAPKAPK5, UTP3,
FBXO11, RFLNB, NIFK, ADRA2A, CBS, CAMK2D, PSMA1, TNS1, SLC16A6, C5, IRF1, ADAM10, CLMN, SLC25A33, LIMCH1, KIF4A, ARHGEF2, PRPS1, PLPP3, H2BC5, H2BC4, TENT5A, CCN4, TUFM, PYCR1,
FKBP1A, FAT1, PROCR, NOLC1, SPAG5, ESR2, BHMT, PTK2B, G6PC1, MIF, ISLR, CRABP1, KCNK3, MT1E, PRPF18, UBASH3B, ASGR1, ADAT2, SARS1, PSD3, SMARCAL1, PNPT1, SLC25A13, AMY2A, NR1D1,
EPHA2, SDF2L1, ACO1, WARS1, COL5A2, TCP1, ALDH7A1, TNFRSF19, SOCS2, ELOVL5, CLDN1, SMPD3, PC, MCAM, CYP27B1, HHEX, HNF1A, SERPING1, CDK6, DAG1, BRIP1, SLK, YBX3, ANTXR1, RUNX1T1,
CAV3, ACAN, TRAF5, HMGN3, PAX8, GPR137B, GOLGA4, SMOC2, TARS1, HINT1, COX7B, DAP3, DIPK1C, NCOA2, PER2, MALAT1, HMGA2, TSC2, OSMR, PTCH1, RSAD2, GNAI2, SYT7, RND2, RNF19A,
BRAP, ITGB1BP1, NXT1, WDR19, CEBPD, TDG, SCN1B, CBX3, SLC47A1, PFN1, FXYD3, TIPIN, IRF3, MYH11, SRPX, NEK6, CENPU, PDLIM2, COX6B1, MYO6, ITPR2, ASAH1, LCK, SERPINF1, ALOX15,
NPM1, ATR, INSIG2, GAP43, SCD5, COL5A1, CA3, ADH1A, INHBB, IL7R, HTRA1, CPEB2, ABLIM1, HOPX, LBH, H1-10, PRKCI, ZYX, POLE4, EPHB6, FAM110C, MEP1B, STK25, SKIC8, CAMTA1,
MFNG, GABRA1, RBMS3, ATP5F1B, RET, ATP1B1, MFGE8, NFAT5, CGA, SLC22A4, TACC3, APOA2, FMO3, ZNF22, ACO2, PLA2G12A, IL4R, CYLD, KCND2, SFTPA1, CCNH, MEST, SLC38A4, DDX21, ACTR3,
CRY1, H1-2, ACTC1, GRIA3, MGST2, BMP6, HOMER1, NUCLEOLIN, AHNAK, SRD5A1, C5orf15, LIAS, B4GALT5, PIK3C2B, OSR1, HLA-G, MAGOH, EXOSC5, DDX50, GNB4, PKN2, SERTAD4, APAF1, MET, ABCG5,
JPT1, SLC25A37, ALDH3A2, NR5A2, GABRB3, ECE1, KRT15, HMOX2, THY1, TNFSF4, MTHFD1L, PRKAB1, RRAS, LIMA1, PKP2, SYNJ2, GAS7, SLPI, HNRNPA2B1, LTB, CYP26A1, TSPO, SREBF2, ARHGDIA, LYN,
CEBPG, PLOD2, GPD2, H4C3, KLF9, GRINA, FZD4, ARRB1, ATP2A1, GFRA2, UGT1A3, SRSF3, KAZN, NTNG1, PAEP, ZCCHC24, LAD1, TIGAR, MYBPH, PBX3, AIF1L, ADAMTS7, ORC6, CABYR, COMMD3,
NIN, CCL21, CSF1R, MMP10, TUBB6, MCM10, FBXO34, NEFL, PLK2, PPP1CA, GBP1, EVI2A, VGF, PPAT, BBOX1, RGCC, CREG1, ADAM9, STX3, PLPP1, LTBP1, IDO1, SEMA3C, EIF4B, EHHADH,
NR1D2, YWHAE, GPD1, HDAC9, NEFH, NTRK2, DENND2B, FGFR1OP2, PHF1, PEG10, EPHB3, NAPA, SELENOS, MBD3, GINS3, CDCA3, EGLN3, ANPEP, IDH2, ATP2B1, DECR1, ATAD2, HSD17B11, HDAC3, PAPPA,
COTL1, CCPG1, RBBP8, HSDL2, NCOA1, ADORA2A, SLC6A3, HPRT1, PDE5A, EXO1, ACSL4, HBB, SERPINB9, RASA1, HNRNPU, TM7SF2, PCTP, MAPK13, ASL, EIF3A, BMP1, COL8A1, POLA2, SYK, CAPRIN1,
GLI1, AFG2A, HNRNPD, SIPA1L2, PLCD4, P2RX5, ENTPD8, ITM2A, ACBD7, GRIK1, BIRC6, SFXN3, ASB13, PCBD1, TTC39A, DNAJC7, SLC25A11, KIFAP3, DOK4, ECHDC2, RCBTB2, CUL5, NDRG2, SLC1A5, ALDOA,
H6PD, AGRN, TWIST1, MPG, MEF2A, E2F3, ITGA3, NASP, MXI1, RPA2, RORA, SLC7A7, DHRS2, SOX11, SLC2A5, UBR4, ST3GAL2, PLA2G7, EPHA7, SLC31A1, MTFR1, ZWINT, ETS1, COPB2, CDK14,
WWC1, SNAP29, SH3BGRL3, PARP9, RPSA, CAPN6, AFP, GCNT2, FCER1G, PCSK6, GLIPR1, YWHAH, FSHR, AQP7, CCN3, FZD7, TPP1, CRIP1, CMBL, CASP10, ATP2B4, NFIC, RAD51AP1, ATP5F1A, ASPM,
GATA6, RBL2, FDPS, NR6A1, SOCS7, OXA1L, GEN1, ARHGEF25, SMPD1, RGS1, IFI30, HPN, SLC5A3, CLCN3, TIMELESS, IRAK2, TM4SF1, APLP2, HAO2, SCAF11, MPZL2, GNG2, TRIM25, SLC39A11, EIF1AX,
TINAGL1, KITLG, TRIAP1, SARAF, QPRT, RALGPS2, SLC25A19, BAZ2B, TAF9, PRODH2, HDHD3, EEF2, ME1, ERO1A, CTSK, RETN, SFN, PIK3R3, DNAJA2, ACAT2, DLAT, MVD, ACP5, CDK5, SUCLG1,
SORBS1, CSAD, HIGD1A, DAP, GINS1
